Organism: Homo sapiens
Source: miEAA, MNDR precursor

microRNAs (12):
- hsa-mir-1184-1
- hsa-mir-124-2
- hsa-mir-124-3
- hsa-mir-151a
- hsa-mir-1972-1
- hsa-mir-203a
- hsa-mir-371a
- hsa-mir-451a
- hsa-mir-486-1
- hsa-mir-509-1
- hsa-mir-663a
- hsa-mir-664a

microRNA set: Biliary Atresia
